Organism: Homo sapiens
Source: Harmonizome dataset PhosphoSitePlus Substrates of Kinases
Set type: kinase
Association: substrate-kinase associations from low-throughput or high-throughput phosphoproteomics data
Measurement: association by data aggregation

Genes (1):
NGFR

Gene list: PRKACB
protein kinase, cAMP-dependent, catalytic, beta. The protein encoded by this gene is a member of the serine/threonine protein kinase family. The encoded protein is a catalytic subunit of cAMP (cyclic AMP)-dependent protein kinase, which mediates signalling though cAMP. cAMP signaling is important to a number of processes, including cell proliferaton and differentiation. Multiple alternatively spliced transcript variants encoding distinct isoforms have been observed. [provided by RefSeq, Jul 2014] (NCBI Entrez Gene Database, 5567)
Link: http://www.ncbi.nlm.nih.gov/gene/5567
